# troponin C binding

Organism: Bos taurus
Source: Gene Ontology annotations
Aspect: molecular function
Evidence codes: IBA biological aspect of ancestor; IEA electronic annotation; IPI physical interaction

Binding to troponin C, the calcium-binding subunit of the troponin complex.

Genes annotated directly (4):
- TNNI3 (troponin I3, cardiac type): enables, IPI with TNNC1 PMID:2933134; IEA; IBA
- TNNT3 (troponin T3, fast skeletal type): enables, IBA
- TNNI1 (troponin I1, slow skeletal type): enables, IBA
- TNNT2 (troponin T2, cardiac type): enables, IBA

Identifier: GO:0030172
Parent terms: is a cytoskeletal protein binding
